protein catabolic process (GO:0030163)
Danio rerio, FishEnrichr library GO Biological Process 2018

Set type: genes annotated to a Gene Ontology biological process

Genes (32):
ngly1, psmb3, psma8, psmb2, apoea, psmb9a, utp25, psma6l, apoeb, psmb10, psma5, clpxa, psma3, psmb8a, si:rp71-45k5, psma1, psma4, manba, psmb6, psma2a, psma6b, psmb1, rock2a, psma6a, psmb11b,
psmb4, capn3b, psmb7, clpxb, psmb12, psmb5, apoc2
